# cholangitis

Organism: Homo sapiens
Source: Harmonizome dataset GWASdb SNP-Disease Associations
Set type: disease
Association: gene-disease associations by manual GWAS curation
Measurement: genetic association by data aggregation from genome-wide association and other genetic association studies

A bile duct disease that is an inflammation of the bile duct. (Human Disease Ontology, DOID_9446)

Genes (61):
- MST1 (macrophage stimulating 1)
- GPR35 (G protein-coupled receptor 35)
- TCF4 (transcription factor 4)
- GAS7 (growth arrest specific 7)
- IL2RA (interleukin 2 receptor subunit alpha)
- HDAC7 (histone deacetylase 7)
- PLXNA4 (plexin A4)
- PTPRU (protein tyrosine phosphatase receptor type U)
- MAGI2 (membrane associated guanylate kinase, WW and PDZ domain containing 2)
- VPS26B (VPS26 retromer complex component B)
- BSPRY (B-box and SPRY domain containing)
- KIRREL3 (kirre like nephrin family adhesion molecule 3)
- TNFSF13B (TNF superfamily member 13b)
- TENM4 (teneurin transmembrane protein 4)
- STK35 (serine/threonine kinase 35)
- ACAD9 (acyl-CoA dehydrogenase family member 9)
- ERC1 (ELKS/RAB6-interacting/CAST family member 1)
- TNFRSF11B (TNF receptor superfamily member 11b)
- AJAP1 (adherens junctions associated protein 1)
- MTUS2 (microtubule associated scaffold protein 2)
- PDE1A (phosphodiesterase 1A)
- ZPR1 (ZPR1 zinc finger)
- GLDC (glycine decarboxylase)
- LY9 (lymphocyte antigen 9)
- THSD7A (thrombospondin type 1 domain containing 7A)
- KDM4C (lysine demethylase 4C)
- PEX14 (peroxisomal biogenesis factor 14)
- TSC1 (TSC complex subunit 1)
- KLHL29 (kelch like family member 29)
- LRFN2 (leucine rich repeat and fibronectin type III domain containing 2)
- HIBADH (3-hydroxyisobutyrate dehydrogenase)
- AGBL4 (AGBL carboxypeptidase 4)
- CNTN4 (contactin 4)
- PKHD1L1 (PKHD1 like 1)
- GPC6 (glypican 6)
- LYZL2 (lysozyme like 2)
- ONECUT1 (one cut homeobox 1)
- AK8 (adenylate kinase 8)
- GRID1 (glutamate ionotropic receptor delta type subunit 1)
- ASTN2 (astrotactin 2)
- TTBK1 (tau tubulin kinase 1)
- CEP85 (centrosomal protein 85)
- GALNT18 (polypeptide N-acetylgalactosaminyltransferase 18)
- SDCCAG8 (SHH signaling and ciliogenesis regulator SDCCAG8)
- LMX1B (LIM homeobox transcription factor 1 beta)
- LIPK (lipase family member K)
- ELL (elongation factor for RNA polymerase II)
- CRTAC1 (cartilage acidic protein 1)
- DLGAP2 (DLG associated protein 2)
- ABCC8 (ATP binding cassette subfamily C member 8)
- RBFOX1 (RNA binding fox-1 homolog 1)
- PPFIA2 (PPFI scaffold protein A2)
- CSMD1 (CUB and Sushi multiple domains 1)
- PLPPR1 (phospholipid phosphatase related 1)
- FBXL13 (F-box and leucine rich repeat protein 13)
- HIP1 (huntingtin interacting protein 1)
- FGF14 (fibroblast growth factor 14)
- PTPN13 (protein tyrosine phosphatase non-receptor type 13)
- CSMD2 (CUB and Sushi multiple domains 2)
- ADAM17 (ADAM metallopeptidase domain 17)
- LANCL2 (LanC like glutathione S-transferase 2)

Link: http://jjwanglab.org/gwasdb/gwasdb2/gwasdb2/go_trait/DOID:9446
